Organism: Mus musculus
Source: Enrichr library MGI Mammalian Phenotype Level 4 2024
Set type: genes associated with a phenotype
Resource: http://www.informatics.jax.org/

Genes (307):
Abca12, Abca5, Abi1, Acvr1, Adam19, Adamts6, Adgrg6, Adm, Aff4, Alg10, Anapc15, Arhgap31, Arid1b, Atmin, Aurkb, Bag6, Baiap2, Bbs1, Bicc1, Birc6, Bloc1s2, Bmi1, Brap, Btaf1, Cacna1s,
Calcrl, Cand1, Casq2, Casr, Cbfb, Ccbe1, Ccdc186, Cdh5, Cdk4, Cdkn1c, Cep135, Cep83, Champ1, Chd7, Chrnb1, Cilk1, Cited2, Clec1b, Cnot9, Cnr1, Col27a1, Commd9, Crim1, Ctbp2, Ctrb1,
Ctsa, Cxcr4, Ddx3x, Dhcr7, Dhrs3, Dlx3, Dnah11, Dnal1, Dnmt3b, Dock1, Dpf2, Dync2i1, Dynll1, Dzip1l, Eef1d, Efnb1, Egfl7, Eif4enif1, Elavl1, Enpp2, Ep300, Epor, Epo, Esrp1, Erf,
Ewsr1, Eya4, F2r, Fah, Fbn2, Fcgr2b, Fermt3, Fgb, Fgd1, Fgf15, Fgf8, Fgfr1op2, Fkbp1a, Fkrp, Flna, Flt4, Fuz, Fzd4, Galc, Gata4, Gbe1, Gfi1b, Ggnbp2, Gja1, Gjc1,
Gli2, Gli3, Glrb, Gnas, Gne, Grb2, Gys1, Hacd1, Hand2, Hhat, Hhex, Hmox1, Hoxa13, Hoxb4, Hpgds, Ift172, Ift54, Igf2r, Inpp5a, Inpp5e, Intu, Invs, Ipo9, Itgb4, Jarid2,
Jun, Jup, Kif7, Kmt2b, L3mbtl3, Laptm4b, Tbx1, Lox, Lrrc8a, Ltb4r1, Maf, Map3k4, Map3k7, Mapk6, Mb, Mecom, Med13l, Med31, Megf8, Memo1, Mia3, Mks1, Mlc1, Mllt10, Mmachc,
Mrtfb, Msi1, mt-Co1, Mycn, Myh10, Myh8, Myog, Naa50, Nabp2, Ncor1, Ncor2, Nek8, Neu1, Nf1, Nfat5, Nfatc1, Ngf, Nkx2-5, Nmnat2, Nog, Nosip, Nphs1, Nprl3, Nr5a2, Nsa2,
Nt5e, Opa1, Osr1, Pam, Pard3, Pbx1, Pdgfc, Pdgfra, Pdlim3, Pfdn5, Pgap2, Phgdh, Pign, Pigq, Pip5k1c, Pja2, Pkd1l1, Pkdcc, Pknox1, Pkp2, Pla2g3, Plec, Plvap, Pnn, Prdm6,
Pkd1, Pkd2, Prox1, Psen1, Pskh1, Psph, Ptgdr2, Ptgds, Ptger3, Ptges, Ptges2, Ptk2, Ptov1, Ptpn12, Pygo2, Rab34, Rai14, Ramp2, Ranbp1, Rap1gds1, Rapgef1, Rasa3, Rasip1, Rb1, Rb1cc1,
Rbm45, Rcn3, Ripk1, Rnaseh2b, Robo2, Rock1, Rpl10a, Rxra, Ryk, Ryr1, S1pr1, Samd1, Sass6, Setd2, Sfmbt2, Six1, Slc12a5, Slc25a1, Slc25a20, Slc35d1, Slc39a8, Slc40a1, Slc4a11, Slc4a4, Slc8a1,
Smad5, Smarcd2, Snx27, Snx3, Sox18, Sox2, Sox4, Sptan1, Sptbn1, Srsf10, Ssr1, Sstr4, Stag1, Strn3, Stxbp1, Sufu, Sugp1, Svep1, Szt2, T, Tab1, Tbc1d32, Tbx20, Tbx3, Tbxa2r,
Tcf21, Tctn3, Tdo2, Tgfb1, Tgfbr3, Tie1, Tll1, Tm9sf3, Tmem100, Tmem131, Tns2, Top2b, Ttl, Tuba1a, Tulp3, Ubxn2a, Usp1, Vegfa, Vps36, Wasf2, Wdfy3, Wdr35, Wt1, Xpo4, Ybx1,
Ywhaz, Zeb1, Zfp260, Zfp462, Zfp503, Zfp91, Zmym2

Set: Edema MP:0001785
